Gene set: SMC5-SMC6 COMPLEX
Species: Homo sapiens
Database: Enrichr library COMPARTMENTS Curated 2025
Set type: proteins located in a subcellular compartment
Resource: https://compartments.jensenlab.org/Search

Genes (9):
EID3, NSMCE1, NSMCE2, NSMCE3, NSMCE4A, SLF1, SLF2, SMC5, SMC6
